Curated Gene Ontology annotations of one organism
Evidence codes: EXP inferred from experiment

extracellular region (cellular component, GO:0005576)
- G9I930 (Basic phospholipase A2 homolog MitTx-beta): located in, EXP PMID:22094702
- G9I929 (Kunitz-type neurotoxin MitTx-alpha): located in, EXP PMID:22094702

Organism: Micrurus tener tener
